Organism: Danio rerio
Source: Gene Ontology annotations
Aspect: cellular component
Evidence codes: IBA biological aspect of ancestor

Genes annotated directly (1):
- spata7 (spermatogenesis associated 7): is active in, IBA

GO term: photoreceptor distal connecting cilium
The distal region of the photoreceptor connecting cilium is structurally unique to the photoreceptor and is maintained by retina-specific protein, SPATA7, and its interacting partners RPGR and RPGRIP1. It is essential for photoreceptor sensory cilium stability.
Identifier: GO:0120206
Parent terms: is a cellular anatomical structure; part of photoreceptor connecting cilium
